# GRHL1 (grainyhead like transcription factor 1)

Organism: Homo sapiens
Source: TFLink, small-scale evidence

Targets (1):
- CYP11A1 (cytochrome P450 family 11 subfamily A member 1): inferred by curator [TRRUST]; PMID 18004979, 29087512
